Gene group: MicroRNA MIR101 family
Species: Homo sapiens
Database: HGNC gene groups
Description: miR-101 microRNA precursor is a small non-coding RNA that regulates gene expression. Expression of miR-101 has been validated in both human (MI0000103, MI0000739) and mouse (MI0000148). This microRNA appears to be specific to the vertebrates and has now been predicted or confirmed in a wide range of vertebrate species (MIPF0000046). The precursor microRNA is a stem-loop structure of about 70 nucleotides in length that is processed by the Dicer enzyme to form the 21-24 nucleotide mature microRNA. In this case the mature sequence is excised from the 3' arm of the hairpin. Survival analysis shows that hsa-miR-101 is associated with survival in multiple breast cancer datasets. References: PMID:19133256.
Identifier: HGNC group 1753
Parent terms: subgroup of MicroRNAs (MIR)

Members (2):
- MIR101-2 (microRNA 101-2)
- MIR101-1 (microRNA 101-1)
